PMC4815041-NIHMS715090-supplement-Supplementary Table 10.xlsx-CCF DP clustering-Hugo Symbol PITX1
Homo sapiens, Enrichr library Rummagene transcription factors

Study: PMC4815041
Set type: gene sets mined from supplementary tables of open-access papers
Resource: https://rummagene.com/

Genes (1622):
AAK1, AASDH, ABCA12, ABCA13, ABCA2, ABCA3, ABCA6, ABCA9, ABCC1, ABCC10, ABCG4, ABI1, ABTB2, ACAD9, ACO1, ACRBP, ACSBG1, ACSF2, ACSM3, ACSS3, ACTL7A, ACTN2, ACYP2, ADAM2, ADAM22,
ADAM30, ADAMTS12, ADAMTS15, ADAMTS17, ADAMTS2, ADAMTS4, ADAMTS9, ADAMTSL1, ADAMTSL4, ADCK2, ADCY2, ADCY5, ADCY6, ADCYAP1R1, ADD1, ADGRA3, ADGRD1, ADGRF5, ADGRG4, ADGRL3, ADGRV1, ADH1A, ADH1B, ADH1C, ADH7,
ADIPOR2, ADRA1A, ADTRP, AFF1, AGAP1, AGMAT, AGO1, AHDC1, AIM2, AKAP7, AKNA, AKNAD1, ALG13, ALPK3, ALYREF, AMDHD2, AMER1, AMTN, ANAPC2, ANGEL1, ANGPTL2, ANK3, ANKHD1, ANKHD1-EIF4EBP3, ANKRD11,
ANKRD12, ANKRD17, ANKRD29, ANKRD50, ANKRD55, ANO4, ANO5, AOAH, AOPEP, AOX1, AP1G2, AP1M2, APBA1, APBA2, API5, APOB, AQP8, AR, ARAF, ARG1, ARHGEF11, ARHGEF12, ARHGEF40, ARID1A, ARID1B,
ARID2, ARL5A, ARMC12, ARMCX5-GPRASP2, ARMH3, ARPC5, ARRB1, ASB10, ASTN1, ASTN2, ASXL1, ASXL2, ASXL3, ASZ1, ATF7IP, ATG101, ATL2, ATM, ATOH1, ATP10A, ATP10B, ATP13A5, ATP2C2, ATP6V1B2, ATP8B4,
ATXN1, ATXN2, AUNIP, AVPR1A, AXL, B3GALNT2, B4GALNT2, B4GALNT4, BAG2, BAHD1, BAIAP2L1, BARD1, BARX2, BAZ2A, BBS4, BCAR1, BCHE, BCL2L14, BCL2L2, BCOR, BEX3, BIRC3, BLTP1, BMAL1, BMP1,
BMPER, BNC2, BOC, BORA, BPIFB3, BPIFC, BRAF, BRCC3, BRD3, BRD8, BRINP3, BSN, BTAF1, BTG1, BTN2A1, BTN2A2, BTN2A3P, C1QB, CABLES1, CACNA1B, CACNA1C, CACNA2D1, CACNA2D3, CACNA2D4, CACNB1,
CACNG3, CADM3, CADPS, CADPS2, CAGE1, CAPN2, CAPN7, CAPS2, CAPZA3, CARD11, CARMIL3, CATSPER1, CATSPERT, CAVIN1, CBLB, CC2D1B, CCDC148, CCDC18, CCDC180, CCDC183, CCDC185, CCDC27, CCDC80, CCIN, CCND2,
CCR1, CD200, CD22, CD320, CD36, CD53, CD5L, CD74, CDC25B, CDC27, CDC42BPA, CDC5L, CDCP1, CDH10, CDH11, CDH18, CDH2, CDH20, CDH4, CDH8, CDHR2, CDK13, CDK5RAP2, CDK8, CDS1,
CDS2, CECR2, CENPF, CEP126, CEP152, CFAP210, CFAP47, CFAP61, CFAP65, CFAP90, CFH, CFTR, CGNL1, CHAT, CHD1, CHD2, CHD5, CHD7, CHD8, CHEK2, CHERP, CHMP4C, CHODL, CHRM3, CHST14,
CLASRP, CLCN3, CLDN6, CLIP4, CLMN, CLSTN1, CMKLR1, CMTM8, CMTR1, CMYA5, CNGB1, CNGB3, CNOT3, CNTN3, CNTN5, CNTN6, CNTNAP5, COL11A1, COL14A1, COL17A1, COL1A2, COL22A1, COL24A1, COL2A1, COL4A6,
COL6A2, COL6A3, COL7A1, COL9A1, COPS4, CORO1C, CORO2A, COX15, CPZ, CR1, CR1L, CRACD, CREBBP, CRISP1, CRISPLD1, CRISPLD2, CRNN, CROCC, CRTAC1, CSF2RA, CSMD1, CSMD3, CSPG4, CTAGE1, CTAGE15,
CTAGE4, CTAGE6, CTAGE8, CTAGE9, CTNNA2, CTSO, CUL9, CUX2, CX3CR1, CYFIP1, CYFIP2, CYP2A13, CYP2A6, CYP2A7, CYP2R1, CYP7A1, CYP7B1, CYP8B1, CYSLTR2, CYTH3, CYTIP, DAAM1, DAB1, DAO, DAPK1,
DAW1, DCAF4, DCAF4L1, DCAF4L2, DCAF8L1, DCAF8L2, DCHS1, DCLK1, DCLRE1C, DCPS, DCX, DDC, DDOST, DDR2, DDX28, DDX3X, DDX5, DDX55, DDX60, DENND5B, DEPDC5, DGKA, DGKD, DHX36, DHX37,
DICER1, DIO2, DIP2C, DIPK2B, DIS3, DISP1, DIXDC1, DKK2, DLC1, DLEC1, DLGAP1, DLGAP4, DMD, DMPK, DMXL1, DMXL2, DNA2, DNAAF4, DNAH17, DNAH2, DNAH3, DNAH7, DNAH9, DNAJB7, DNAJC16,
DNTT, DOCK1, DOCK11, DOCK2, DOCK3, DOCK6, DOP1B, DPP3, DPP6, DPY19L2, DPY19L2P1, DPY19L2P2, DRC1, DSCAM, DSEL, DSP, DSPP, DST, DTX1, DTX4, DUOXA2, DUSP11, DUSP8, DUSP9, DYNC1H1,
DYNC2H1, DYRK1A, DYRK3, DZIP1, DZIP1L, ECE2, ECEL1, EDARADD, EDEM1, EDN3, EEA1, EFEMP1, EFR3A, EGF, EGFLAM, EGFR, EGR1, EGR2, EHD1, EIF3I, EIF4A1, EIF4E3, EIF4G3, ELAPOR2, ELAVL2,
ELF4, ELP1, EML5, ENC1, ENG, ENOPH1, ENPP6, EP300, EP400, EPAS1, EPG5, EPHA2, EPHA7, EPHB2, EPHB4, EPPIN, EPPIN-WFDC6, EPPK1, EPS8L3, ERBB4, ERC2, ERCC4, ERCC6, ERCC6L, ERGIC3,
ERMAP, ERN1, ESF1, ESRRA, ESRRB, ESYT3, ETV1, EVC, EVC2, EVX2, EWSR1, EXOC3, EXOC3L2, EZH2, EZR, F13A1, F2RL2, F5, F8, FAAP100, FADS1, FAH, FAM114A1, FAM13C, FAM171A1,
FAM171B, FAM209A, FAM209B, FAM3C, FAS, FASTK, FASTKD3, FAT1, FAT3, FAT4, FBL, FBLL1, FBN2, FBXL18, FBXL22, FBXL6, FBXO27, FBXO38, FBXW7, FBXW8, FCGBP, FER1L6, FFAR4, FGA, FIGN,
FIP1L1, FKBP15, FLNB, FMN1, FMN2, FNIP1, FOXO1, FOXP1, FOXR2, FREM1, FREM2, FREY1, FRMPD1, FRMPD2, FRMPD2B, FRS2, FRY, FRYL, FSHR, FUBP1, FUBP3, FUT9, FZD3, GABRA3, GABRB2,
GABRG3, GAN, GAS2L3, GAS6, GASK1B, GBP4, GBP7, GC, GDPD5, GHSR, GIMAP1, GIMAP5, GJA8, GLI2, GLIS3, GLP2R, GMEB2, GNAI2, GNB1, GNPDA1, GNPTAB, GOLGA4, GOLT1A, GP2, GPC4,
GPD1, GPR151, GPR173, GPR179, GPR19, GPR37L1, GPR39, GPRASP2, GPS2, GRIA2, GRID1, GRIK2, GRIK4, GRIN2A, GRIN2D, GRM4, GRM7, GSK3B, GSTA1, GSTA2, GSTA3, GSTA5, GTF2IRD1, GTPBP1, GTSE1,
H1-4, H1-5, H2AC4, H2AC8, H2BC11, H3-3A, H3-5, H3C13, H3C14, H3C15, HAS1, HAS3, HAX1, HBB, HBD, HCN1, HCRTR2, HDAC5, HDAC7, HDDC3, HDGFL2, HDHD2, HDX, HEATR5B, HECTD1,
HECTD4, HELZ, HERC1, HEY2, HFM1, HGF, HHAT, HIPK1, HKDC1, HMCN1, HMGCLL1, HNRNPA2B1, HNRNPD, HOXC10, HOXC9, HOXD13, HPCAL1, HPCAL4, HPSE2, HRNR, HS6ST2, HSPA1L, HSPG2, HTATSF1, HTT,
HUNK, HYAL4, ID2, ID4, IDUA, IFIT2, IFNA1, IFNA10, IFNA13, IFNA14, IFNA16, IFNA17, IFNA2, IFNA21, IFNA4, IFNA5, IFNA6, IFNA7, IFNA8, IFT172, IFT74, IGF1R, IGFN1, IGLL1, IGLL5,
IGSF10, IGSF8, IGSF9, IGSF9B, IHO1, IKBIP, IKBKB, IKZF3, IL15, IL16, IL18BP, IL1RAPL1, IL20RA, IL36R, IL9, IL9R, ILDR2, INHBA, INPP4B, INSC, INSR, INSYN1, INTS9, IP6K2, IPCEF1,
IPO13, IPO5, IQCB1, IQCH, IQCJ-SCHIP1, IQCK, IQGAP2, IQGAP3, IQUB, IREB2, IRF4, IRS4, IRX1, ITGA11, ITGAM, ITGB8, ITGBL1, ITIH2, ITIH5, ITPKB, ITPRID2, ITPRIPL1, JMJD1C, KALRN, KANK4,
KAT2A, KATNA1, KATNIP, KBTBD3, KCNAB1, KCNH1, KCNH5, KCNIP3, KCNJ3, KCNJ8, KCNK13, KCNK18, KCNK2, KCNMA1, KCNQ2, KHK, KIAA0232, KIAA1549, KIAA1549L, KIAA1614, KIAA1755, KIF15, KIF1A, KIF1B, KIF26A,
KIF4A, KIF4B, KIT, KLHL1, KLHL38, KLHL8, KLHL9, KLK15, KMT2D, KNDC1, KRAS, KRT17, KRT33A, KRT40, KRT5, KRT6A, KRT6B, KRT6C, KRT71, KRT80, KRTAP1-1, KRTAP1-3, KRTAP1-4, KRTAP1-5, KRTAP5-4,
LAMA1, LAMA2, LAMA5, LAMC3, LATS1, LAX1, LCOR, LCT, LCTL, LDHD, LGALS4, LGR4, LIN7C, LINGO2, LIPI, LMO3, LMOD3, LMTK1, LMTK3, LOXL1, LOXL4, LRFN5, LRIT3, LRP1, LRP11,
LRP12, LRP1B, LRP2, LRP6, LRPPRC, LRRC23, LRRC42, LRRC52, LRRC75B, LRRC8D, LRRIQ1, LRRIQ3, LRRN1, LTBP1, LTBP2, LTK, LY75, LY75-CD302, LYPD6B, LYST, LZTR1, MAD1L1, MADD, MAGEB6, MAGEB6B,
MAGEC2, MAGI1, MAGI2, MAN2A1, MAP1A, MAP1B, MAP2, MAP7D1, MAPDA, MAPK8IP3, MAPKBP1, MAST2, MATK, MATR3, MBD1, MCCC2, MCM10, MDM4, MEAF6, MED10, MED12, MED12L, MED13L, MED23, MEFV,
MEI1, MEPCE, MET, METRNL, METTL15, METTL15P1, METTL22, METTL25, MFAP3L, MFN1, MGA, MGAM, MIA2, MINDY4, MKLN1, MMD2, MMRN1, MOB3A, MORC2, MORC3, MORN4, MORN5, MPDZ, MPG, MPHOSPH9,
MPRIP, MROH2B, MRPS9, MSGN1, MSH3, MSL3, MSRB3, MTA1, MTERF4, MTHFD2, MTR, MUC15, MUC16, MUC2, MUC4, MUC5B, MUC6, MVB12A, MYH13, MYH14, MYL3, MYLIP, MYO10, MYO16, MYO1H,
MYO5B, MYO7B, MYOD1, MYOF, MYOM3, MYRF, MYRIP, MYT1L, NADSYN1, NALCN, NAP1L2, NAV3, NCAM1, NCAPG2, NCBP2, NCBP2L, NCF4, NDNF, NDST4, NEB, NECTIN1, NEDD8, NEK5, NEK9, NELFCD,
NEU1, NEURL2, NFASC, NFATC1, NFE2L2, NFIX, NFKB1, NFKBID, NGFR, NHS, NHSL3, NIBAN1, NID1, NIM1K, NINL, NIPBL, NLRP10, NLRP12, NOD2, NOL8, NOMO1, NOMO2, NOMO3, NOS1, NOTCH1,
NOTCH3, NOTCH4, NOVA1, NPC1, NRAS, NRDC, NRG1, NRG2, NRG3, NRIP1, NRK, NRXN1, NRXN2, NRXN3, NSD1, NSD2, NSMCE3, NSUN3, NT5E, NTM, NUAK1, NUAK2, NUDT10, NUDT11, NUP160,
NUP210L, NUP88, NUTM1, NXF1, NXPH2, NYNRIN, ODF2L, OGDHL, OGT, OLFML3, OR10A2, OR10A5, OR10G4, OR10G8, OR10G9, OR10S1, OR11G2, OR13C3, OR1A1, OR1A2, OR1C1, OR1J2, OR1J4, OR1S1, OR1S2,
OR2L2, OR2L3, OR2L5, OR2L8, OR4A15, OR4A5, OR4A8, OR4N2, OR4N4, OR4N4C, OR4Q3, OR56A5, OR5AC1, OR5M8, OR6F1, OR6X1, OR7C1, OR7C2, OR8B12, OR8I2, OR8J2, OR8J3, OR8K1, OR9G1, OSBPL1A,
OSBPL8, OTC, OTOF, OTX1, OTX2, OXR1, OXSR1, P3H2, PACS1, PALLD, PAPOLG, PAPPA, PAQR5, PARD3, PATJ, PAX4, PAX6, PAXBP1, PCBP3, PCCA, PCDH10, PCDH15, PCDH20, PCDH8, PCDHA2,
PCDHA5, PCDHB1, PCDHB11, PCDHB12, PCDHB13, PCDHB14, PCDHB2, PCDHB5, PCDHB6, PCDHB8, PCDHGA2, PCDHGA5, PCDHGB1, PCDHGB2, PCDHGB4, PCGF1, PCID2, PCIF1, PCLO, PCNT, PCNX2, PCSK1, PCSK5, PCSK6, PDCD6IP,
PDE4B, PDE4C, PDE6C, PDE7B, PDIA4, PDIA5, PDIK1L, PDZD2, PDZRN3, PGAM1, PGAM4, PGGHG, PGM2, PHACTR3, PHEX, PHF20L1, PHOX2B, PIK3C2B, PIK3CA, PIR, PITPNM3, PKHD1L1, PKP4, PLA2G2C, PLA2G4A,
PLAAT1, PLCB2, PLCZ1, PLEKHA5, PLEKHH2, PLEKHS1, PLG, PLS1, PLTP, PLXDC2, PLXNA2, PLXNA4, PLXNB2, PLXNC1, PML, PNPLA2, PODXL, POLR1A, POLR1H, POLR2A, POLR3B, POM121L12, POT1, POU2AF1, PPEF2,
PPFIA2, PPIL3, PPIP5K2, PPP1R15A, PPP1R3A, PPP1R7, PPP1R9A, PPP2R3C, PPP4R3A, PPP4R4, PPP6R1, PPWD1, PRDM4, PRDM5, PRDM7, PRDM9, PRELID2, PRELID3A, PREX2, PRKCB, PRKCE, PRKCSH, PRKD3, PRKG1, PRKG2,
PRLR, PROX1, PRPF8, PRRC2C, PRRG3, PRSS12, PRSS23, PRSS36, PSD, PSD2, PSD4, PSMB8, PSMD10, PSMD13, PTCD1, PTGFRN, PTGS1, PTGS2, PTK6, PTPN11, PTPN14, PTPRB, PTPRD, PTPRF, PTPRK,
PTPRM, PTPRN2, PUS10, PVR, PXMP4, QRICH1, QRICH2, RAB10, RAB11FIP3, RACK1, RALGAPB, RANBP2, RANGAP1, RASGRF1, RASGRP4, RB1CC1, RBBP5, RBBP8, RBFA, RBFOX1, RBM15, RBM25, RBM46, RBM48, RCAN2,
RCN1, RECQL5, REG1A, REG1B, REG3G, REL, RELN, RET, RFFL, RFX7, RGMB, RGS3, RHOBTB1, RHOC, RIGI, RIMS1, RIN1, RIN2, RIPK2, RIPOR1, RIPOR3, RMND1, RNASE4, RNF114, RNF17,
RNF182, RNF19B, ROBO4, RORC, ROS1, RP1, RPLP0, RPLP0P6, RPP25, RPP38, RPS15, RPS18, RRAGC, RRM1, RSPH3, RTKN2, RTP1, RTTN, RUBCN, RUNX1T1, RYR2, RYR3, S100A7, S100A7A, S100A7P3,
S100PBP, SACK1B, SACS, SAMHD1, SATB2, SATL1, SBF2, SCAMP5, SCG2, SCG5, SCML2, SCN10A, SCN1A, SCN3A, SCN8A, SCNN1B, SDAD1, SEC14L3, SEC14L5, SECISBP2L, SEMA3A, SEMA4A, SEMA5B, SEMA6C, SEMG1,
SEMG2, SERGEF, SERPINA6, SERPINA7, SERPINB2, SERPINE1, SERTAD2, SESN3, SETD2, SETX, SF3B1, SFR1, SGIP1, SGK1, SGO2, SH3BP5, SH3GL2, SH3TC2, SHROOM4, SI, SIGLEC1, SIGLEC24P, SIGLECL1, SINHCAF, SKIC2,
SKIC8, SLC11A1, SLC12A5, SLC12A6, SLC12A7, SLC13A1, SLC16A12, SLC22A1, SLC22A10, SLC22A12, SLC22A13, SLC22A25, SLC22A9, SLC24A2, SLC24A5, SLC25A11, SLC27A6, SLC2A12, SLC2A14, SLC2A3, SLC30A3, SLC35F1, SLC39A12, SLC43A2, SLC4A10,
SLC4A1AP, SLC4A3, SLC5A8, SLC75A1, SLC8B1, SLCO3A1, SLCO4A1, SLCO6A1, SLIT2, SLITRK1, SLITRK2, SLX4IP, SMAD3, SMAD7, SMARCAD1, SMARCB1, SMARCC2, SMC6, SMPD1, SMR3A, SNIP1, SNPH, SNRPN, SNURF, SNX13,
SNX18, SNX20, SNX31, SOCS3, SOD1, SOFU1, SOHLH1, SORBS1, SORCS2, SOX3, SP140, SP140L, SPAG11A, SPAG11B, SPAM1, SPATA16, SPATA18, SPATA31D1, SPATA31E1, SPATA46, SPDYE4, SPECC1, SPEF2, SPEN, SPG11,
SPHKAP, SPIDR, SPNS2, SPOP, SPPL2C, SPRY4, SPTBN1, SPTBN2, SPTBN4, SRCAP, SRGAP3, SRPX2, SSB, ST18, ST6GALNAC5, STAMBPL1, STARD13, STIL, STIMATE, STK11IP, STK36, SULT1C3, SULT1C4, SUPT16H, SUSD1,
SUSD2, SVIL, SYCN, SYK, SYNE1, SYNE2, SYNE3, SYNM, SYNPO2, SYT14, SYT15, SYT15B, SYT4, SYT7, SYT9, SYTL4, SZRD1, SZT2, TACC2, TAF1, TAF1L, TANC2, TANGO6, TARS3, TASOR,
TATDN1, TAX1BP1, TBC1D12, TBC1D16, TBC1D4, TBX15, TBX4, TBX5, TCF19, TCIM, TCL1A, TCOF1, TCTA, TDRD6, TENM1, TENM2, TENM3, TENM4, TET1, TET2, TEX13B, TF, TFDP1, TFDP3, TFEB,
TFRC, TG, TGOLN2, THSD7A, THSD7B, TIA1, TIAM2, TIMM44, TJP1, TLK2, TLR2, TLR3, TLR4, TMEM121B, TMEM170B, TMEM200C, TMEM26, TMEM53, TMEM63B, TMEM67, TMF1, TMOD2, TMPRSS13, TMPRSS15, TMPRSS4,
TMSB4X, TMTC3, TNC, TNFRSF10A, TNFRSF10B, TNFRSF10C, TNFRSF10D, TNFRSF11B, TNKS, TNPO2, TNRC6B, TNS1, TNXA, TNXB, TOM1L2, TOMM40, TOMM70, TP53, TPO, TRAF2, TRAF3, TRAK1, TRAPPC11, TRIM43, TRIM43B,
TRIM49, TRIM49B, TRIM49C, TRIM49D1, TRIM49D2, TRIM50, TRIM51, TRIM51G, TRIM63, TRIM64, TRIM64B, TRIM64C, TRIM77, TRIML2, TRIP12, TRIT1, TRMT10A, TRO, TRPA1, TRPC3, TRPC4, TRPC7, TRPM3, TRPM6, TSC22D3,
TSHZ1, TSPYL1, TSPYL6, TSTD2, TTBK2, TTC23, TTC38, TTC7B, TTF1, TTLL5, TTN, TUBGCP3, TUT7, TWF1, TXNDC16, TXNDC2, U2AF2, UBE2F, UBE4A, UBN2, UFL1, UHRF2, ULK1, UMPS, UNC13B,
UNC13C, UNC5B, UNC93A, UPP2, URB2, USH1G, USH2A, USP26, USP34, USP8, UST, VAT1, VCAN, VPS13C, VPS26C, VWA3A, VWF, WAPL, WDR17, WDR38, WDR47, WDR7, WDR88, WNK3, WNT2,
WNT3A, WNT5A, WWC1, XBP1, XIRP2, XKR4, XPO1, XPO4, XRCC5, YAF2, YIPF2, YLPM1, YPEL5, YTHDC2, ZBTB39, ZC3H12A, ZC3H14, ZC3H18, ZC3H8, ZCCHC17, ZDHHC4, ZEB2, ZFAND4, ZFAT, ZFC3H1,
ZFHX4, ZFP57, ZFPM2, ZFR2, ZMIZ2, ZMYM3, ZMYND12, ZNF107, ZNF112, ZNF142, ZNF18, ZNF205, ZNF208, ZNF235, ZNF236, ZNF268, ZNF292, ZNF324, ZNF324B, ZNF334, ZNF335, ZNF365, ZNF407, ZNF462, ZNF484,
ZNF488, ZNF507, ZNF638, ZNF644, ZNF648, ZNF704, ZNF729, ZNF768, ZNF804A, ZNF804B, ZNF878, ZNF880, ZNF91, ZNF99, ZRSR2, ZRSR2P1, ZSCAN30, ZSCAN5A, ZSCAN5B, ZSCAN5C, ZSCAN5DP, ZSWIM8
